Organism: Homo sapiens
Source: Enrichr library DisGeNET
Set type: genes associated with a disease
Resource: https://www.disgenet.org

Genes (25):
- ABCD1 (ATP binding cassette subfamily D member 1)
- ACE (angiotensin I converting enzyme)
- ARSB (arylsulfatase B)
- B2M (beta-2-microglobulin)
- CCN2 (cellular communication network factor 2)
- COMT (catechol-O-methyltransferase)
- ESR1 (estrogen receptor 1)
- GNAS (GNAS complex locus)
- GNPTAB (N-acetylglucosamine-1-phosphate transferase subunits alpha and beta)
- GSTT1 (glutathione S-transferase theta 1)
- HLA-DPB1 (major histocompatibility complex, class II, DP beta 1)
- IDUA (alpha-L-iduronidase)
- IL1RN (interleukin 1 receptor antagonist)
- MMP9 (matrix metallopeptidase 9)
- MPZ (myelin protein zero)
- NFKB1 (nuclear factor kappa B subunit 1)
- OLR1 (oxidized low density lipoprotein receptor 1)
- PGR (progesterone receptor)
- PMP22 (peripheral myelin protein 22)
- PSMD9 (proteasome 26S subunit, non-ATPase 9)
- ROS1 (ROS proto-oncogene 1, receptor tyrosine kinase)
- SH3TC2 (SH3 domain and tetratricopeptide repeats 2)
- SMN2 (survival of motor neuron 2, centromeric)
- TNC (tenascin C)
- TTR (transthyretin)

Set: Carpal Tunnel Syndrome
